# photoperiodism

Organism: Sus scrofa
Source: Gene Ontology annotations
Aspect: biological process
Evidence codes: IBA biological aspect of ancestor

Any process that results in a change in state or activity of an organism (in terms of movement, secretion, enzyme production, gene expression, etc.) as a result of detection of, or exposure to, a period of light or dark of a given length, measured relative to a particular duration known as the 'critical day length'. The critical day length varies between species.

Genes annotated directly (1):
- LOC100518330 (serotonin N-acetyltransferase): involved in, IBA

Further genes annotated to more specific terms (19):
PER2 PPP1CC PPP1CB PDE6B ID2 FBXL21 PER3 ATOH7 CRY1 CRY2 TP53 PML BHLHE40 SIK1 PER1 USP2 CRTC1 FBXL3 RBM4B

Identifier: GO:0009648
Synonyms: response to day length; response to night length; response to photoperiod
Parent terms: is a response to light stimulus
Child terms with annotated genes: entrainment of circadian clock by photoperiod (19)
